Set: Spinal cord injury without evidence of spinal bone injury
Species: Homo sapiens
Database: Enrichr library PheWeb 2019
Set type: genes mapped to variants associated with a trait
Resource: http://pheweb.sph.umich.edu/

Genes (15):
- APBA2 (amyloid beta precursor protein binding family A member 2)
- CDH4 (cadherin 4)
- CSMD1 (CUB and Sushi multiple domains 1)
- CYRIA (CYFIP related Rac1 interactor A)
- DGUOK (deoxyguanosine kinase)
- FBXW7 (F-box and WD repeat domain containing 7)
- LARGE1 (LARGE xylosyl- and glucuronyltransferase 1)
- LRATD1 (LRAT domain containing 1)
- LRRC4C (leucine rich repeat containing 4C)
- NAV3 (neuron navigator 3)
- PLCB1 (phospholipase C beta 1)
- RGS7 (regulator of G protein signaling 7)
- SERPINB9 (serpin family B member 9)
- SUCLG1 (succinate-CoA ligase GDP/ADP-forming subunit alpha)
- VPS13C (vacuolar protein sorting 13 homolog C)
